Organism: Saccharomyces cerevisiae S288C
Source: Gene Ontology annotations
Aspect: cellular component
Evidence codes: IBA biological aspect of ancestor; IPI physical interaction

Genes annotated directly (7):
- PEP3 (tethering complex subunit PEP3): part of, IPI PMID:10944212; IPI with VAM6, VPS41, VPS33, PEP5 PMID:10944212; IBA
- PEP5 (tethering complex subunit PEP5): part of, IPI PMID:10944212; IPI with VAM6, VPS41, PEP3, VPS33 PMID:10944212; IBA
- VAM6 (Vam6p): part of, IPI PMID:10944212; IPI with VPS41, PEP3, VPS33, PEP5 PMID:10944212; IBA
- VPS16 (tethering complex subunit VPS16): part of, IPI PMID:10944212; IPI with VAM6, VPS41, PEP3, VPS33 PMID:10944212; IBA
- VPS3 (CORVET complex subunit VPS3): part of, IBA
- VPS33 (tethering complex ATP-binding subunit VPS33): part of, IPI PMID:10944212; IPI with VAM6, VPS41, PEP3, PEP5 PMID:10944212
- VPS41 (Vps41p): part of, IPI PMID:10944212; IPI with VAM6, PEP3, VPS33, PEP5 PMID:10944212; IBA

GO term: HOPS complex
A multimeric protein complex that associates with the vacuolar membrane, late endosomal (multivesicular body) and lysosomal membranes. HOPS is a tethering complex involved in vesicle fusion.
Identifier: GO:0030897
Parent terms: is a membrane protein complex; is a vesicle tethering complex
